Organism: Rattus norvegicus
Source: Rat Genome Database Pathway Ontology annotations
Evidence codes: ISO sequence orthology

Genes annotated directly: ISO from PID (47):
Fyn Hsp90aa1 Arf5 Sgk1 Nras Cyth2 Dapp1 Pik3r2 Rap1a Yes1 Adap1 Itk Syk Zap70 Inpp5d Src Pik3ca Hck Blk Pik3cd Plekha1 Blnk Pik3r1 Plcg2 Lck
Lyn Pik3cg Btk Plekha2 Pdpk1 Fgr Cyth3 Pik3r6 Inppl1 Pik3r5 Cyth1 Hras Arap3 Arf6 Pik3cb Arf1 Pten Rhoa Foxo3 Plcg1 Pik3r3 Rac1

Further genes annotated to more specific terms (44):
Akt1, Akt2, Akt3, Bad, Casp9, Cdkn1a, Cdkn1b, Chuk, Ckb, Esr1, Foxo1, Foxo4, Gsk3a, Gsk3b, Hif1a, Insr, Kpna1, Map3k5, Mapkap1, Mlst8, Mtor, Pgr, Phlpp1, Phlpp2, Ppp2ca,
Ppp2cb, Ppp2r1a, Ppp2r1b, Ppp2r2a, Prkaca, Prkdc, Raf1, Rictor, Sfn, Slc2a4, Sp1, Tbc1d4, Vegfa, Ywhab, Ywhae, Ywhag, Ywhah, Ywhaq, Ywhaz

Pathway: phosphatidylinositol 3-kinase class I signaling pathway
Phosphatidylinositol kinases represent a family of lipid kinases that phosphorylate the 3' position of the inositol ring in target substrates. They are grouped into three classes: class I further subdivided into subclass A and B, class II and class III. By far the best known and characterized is class I, particularly IA that signals downstream of receptor tyrosine kinases and engages the Akt family of kinases.
Identifier: PW:0000963
Parent terms: is a phosphatidylinositol 3-kinase signaling pathway
Child terms with annotated genes: phosphatidylinositol 3-kinase-Akt signaling pathway (58)
